# PMC5720937-leu2017182x2.docx-3-NER Genes NR1H2

Organism: Homo sapiens
Source: Enrichr library Rummagene transcription factors
Set type: gene sets mined from supplementary tables of open-access papers
Resource: https://rummagene.com/

Genes (26):
- CDK7 (cyclin dependent kinase 7)
- CETN2 (centrin 2)
- COPS2 (COP9 signalosome subunit 2)
- COPS3 (COP9 signalosome subunit 3)
- COPS8 (COP9 signalosome subunit 8)
- CUL4A (cullin 4A)
- CUL4B (cullin 4B)
- ERCC2 (ERCC excision repair 2, TFIIH core complex helicase subunit)
- ERCC8 (ERCC excision repair 8, CSA ubiquitin ligase complex subunit)
- GTF2H1 (general transcription factor IIH subunit 1)
- GTF2H3 (general transcription factor IIH subunit 3)
- LIG1 (DNA ligase 1)
- LIG3 (DNA ligase 3)
- POLD1 (DNA polymerase delta 1, catalytic subunit)
- POLD2 (DNA polymerase delta 2, accessory subunit)
- POLD3 (DNA polymerase delta 3, accessory subunit)
- POLE (DNA polymerase epsilon, catalytic subunit)
- POLE3 (DNA polymerase epsilon 3, accessory subunit)
- POLR2A (RNA polymerase II subunit A)
- POLR2B (RNA polymerase II subunit B)
- POLR2F (RNA polymerase II, I and III subunit F)
- POLR2L (RNA polymerase II, I and III subunit L)
- RFC3 (replication factor C subunit 3)
- TCEA1 (transcription elongation factor A1)
- USP7 (ubiquitin specific peptidase 7)
- XPC (XPC complex subunit, DNA damage recognition and repair factor)

Study: PMC5720937
